Organism: Caenorhabditis elegans
Source: WormEnrichr library Coexpression Predicted GO Biological Process 2018
Set type: genes predicted for the term from their co-expression with genes already linked to it

Genes (56):
- dvc-1 (DNA-dependent metalloprotease dvc-1)
- leo-1 (RNA polymerase-associated protein LEO1)
- wee-1.3 (Membrane-associated tyrosine- and threonine-specific cdc2-inhibitory kinase wee-1.3)
- ssup-72 (RNA polymerase II subunit A C-terminal domain phosphatase ssup-72)
- mex-6 (Zinc finger protein mex-6)
- swah-1 (ANK_REP_REGION domain-containing protein)
- crn-1 (Flap endonuclease 1)
- com-1 (DNA endonuclease activator Ctp1 C-terminal domain-containing protein)
- psf-1 (putative DNA replication complex GINS protein PSF1)
- ipla-3 (Phospholipase A(2);phospholipase A2)
- mrg-1 (Mortality factor related protein 1)
- zipt-11 (Zinc transporter ZIP11)
- pmlr-1 (FHA domain-containing protein)
- lin-54 (CRC domain-containing protein;Protein lin-54)
- hop-1 (Presenilin hop-1)
- spn-4 (RRM domain-containing protein)
- apx-1 (Anterior pharynx in excess protein 1;Delta-like protein;EGF-like domain-containing protein)
- inx-22 (Innexin)
- mig-5 (Segment polarity protein dishevelled homolog mig-5)
- snpc-1.2 (SNAPc (Small Nuclear RNA Activating Complex) homolog)
- wapl-1 (WAPL domain-containing protein;Wings apart-like protein homolog 1)
- exo-3 (DNA-(apurinic or apyrimidinic site) endonuclease;exodeoxyribonuclease III)
- ced-2 (Cell death abnormality protein 2;SH3 domain-containing protein)
- exo-1 (Exonuclease 1)
- tbp-1 (TATA-box-binding protein)
- nse-1 (Phorbol-ester/DAG-type domain-containing protein)
- pie-1 (Pharynx and intestine in excess protein 1)
- ari-1.4 (Ariadne domain-containing protein;RBR-type E3 ubiquitin transferase)
- daf-18 (Phosphatidylinositol 3,4,5-trisphosphate 3-phosphatase and dual-specificity protein phosphatase daf-18)
- Y49F6B.9 (RBR-type E3 ubiquitin transferase)
- cdc-25.1 (M-phase inducer phosphatase cdc-25.1)
- mex-5 (Zinc finger protein mex-5)
- tdpt-1 (5'-tyrosyl-DNA phosphodiesterase)
- popl-4 (Ribonuclease P protein subunit p29)
- meg-2 (Protein meg-2)
- rde-4 (DRBM domain-containing protein)
- atg-3 (Ubiquitin-like-conjugating enzyme ATG3)
- orc-1 (Origin recognition complex subunit 1)
- pzf-1 (Paired zinc finger protein 1)
- fem-3 (Sex-determination protein fem-3)
- rsa-2 (Regulator of spindle assembly protein 2)
- cyk-4 (Rac GTPase-activating protein 1)
- dscc-1 (Sister chromatid cohesion protein DCC1)
- mcm-10 (Protein MCM10 homolog)
- T19H12.2 (Acidic leucine-rich nuclear phosphoprotein 32-related protein 2)
- R02D3.8 (Exonuclease domain-containing protein)
- gld-3 (Defective in germ line development protein 3)
- taf-6.1 (TAF (TBP-associated transcription factor) family;TAF6 C-terminal HEAT repeat domain-containing protein;Transcription initiation factor TFIID subunit 6)
- F29A7.6 (Protein F29A7.6)
- atx-3 (Ataxin-3 homolog)
- mxl-2 (Max-like protein homolog 2)
- sluh-7 (Pre-mRNA-splicing factor SLU7)
- ooc-3 (Chloride channel CLIC-like protein 1)
- polh-1 (DNA polymerase eta)
- hpl-2 (Chromobox protein homolog hpl-2)
- chl-1 (ATP-dependent DNA helicase chl-1)

Gene list: peptide transport (GO:0015833)
